GO term: basic amino acid transmembrane transport
Species: Schizosaccharomyces pombe
Database: Gene Ontology annotations
Description: The directed movement of basic amino acids from one side of a membrane to the other.
Identifier: GO:1990822
Parent terms: is a amino acid transmembrane transport; is a basic amino acid transport
Child terms with annotated genes: basic amino acid transmembrane export from vacuole (3); basic amino acid transmembrane import into vacuole (5); L-histidine transmembrane export from vacuole (1); L-arginine transmembrane transport (5)
Aspect: biological process
Evidence codes: IEA electronic annotation; ISO sequence orthology

Genes annotated directly (4):
- SPOM_SPAC3H1.06C (transporter): involved in, ISO
- vba2 (vacuolar amino acid uptake transporter): involved in, IEA
- SPOM_SPBC16A3.17C (transporter): involved in, ISO
- SPOM_SPAC1399.02 (transporter): involved in, ISO

Further genes annotated to more specific terms (10):
avt3, avt5, btn1, cat1, fnx1, fnx2, SPOM_SPAC2E12.03C, SPOM_SPAC4C5.03, stm1, vsb1
